Norovirus Hu/GII/BG1C0270/2011/BGD protein p48 (gene: POL)
Homo sapiens, Enrichr library Virus-Host PPI P-HIPSTer 2020

Set type: human proteins that interact, or are predicted to interact, with a virus or viral protein
Resource: http://phipster.org/

Genes (42):
- APP (amyloid beta precursor protein)
- ARHGEF11 (Rho guanine nucleotide exchange factor 11)
- ARHGEF4 (Rho guanine nucleotide exchange factor 4)
- BAG3 (BAG cochaperone 3)
- BRCA1 (BRCA1 DNA repair associated)
- CD8A (CD8 subunit alpha)
- CTNNB1 (catenin beta 1)
- DAAM1 (dishevelled associated activator of morphogenesis 1)
- DIAPH1 (diaphanous related formin 1)
- EGFR (epidermal growth factor receptor)
- ELAVL1 (ELAV like RNA binding protein 1)
- ENAH (ENAH actin regulator)
- ESR1 (estrogen receptor 1)
- EVL (Enah/Vasp-like)
- EZR (ezrin)
- FASLG (Fas ligand)
- FBXO11 (F-box protein 11)
- FMNL1 (formin like 1)
- FN1 (fibronectin 1)
- GRB2 (growth factor receptor bound protein 2)
- GSK3B (glycogen synthase kinase 3 beta)
- HSP90AA1 (heat shock protein 90 alpha family class A member 1)
- HSP90AB1 (heat shock protein 90 alpha family class B member 1)
- HSPA5 (heat shock protein family A (Hsp70) member 5)
- ITGA4 (integrin subunit alpha 4)
- MEX3C (mex-3 RNA binding family member C)
- MSN (moesin)
- NPM1 (nucleophosmin 1)
- PDE4D (phosphodiesterase 4D)
- PFAS (phosphoribosylformylglycinamidine synthase)
- SNRPE (small nuclear ribonucleoprotein polypeptide E)
- SRC (SRC proto-oncogene, non-receptor tyrosine kinase)
- SRPK2 (SRSF protein kinase 2)
- STAT1 (signal transducer and activator of transcription 1)
- STAT3 (signal transducer and activator of transcription 3)
- TARS1 (threonyl-tRNA synthetase 1)
- TRIB3 (tribbles pseudokinase 3)
- TRIM28 (tripartite motif containing 28)
- VARS1 (valyl-tRNA synthetase 1)
- VCAM1 (vascular cell adhesion molecule 1)
- WASF1 (WASP family member 1)
- YLPM1 (YLP motif containing 1)
